Organism: Homo sapiens
Source: miEAA, NPInter mature

microRNAs (71):
- hsa-miR-30d-3p
- hsa-miR-30e-3p
- hsa-miR-944
- hsa-miR-370-3p
- hsa-miR-153-3p
- hsa-miR-590-3p
- hsa-miR-1323
- hsa-miR-1226-3p
- hsa-miR-181a-3p
- hsa-miR-634
- hsa-miR-4310
- hsa-miR-378a-3p
- hsa-miR-7-1-3p
- hsa-miR-545-3p
- hsa-miR-505-3p
- hsa-miR-488-3p
- hsa-miR-1537-3p
- hsa-miR-331-3p
- hsa-miR-182-3p
- hsa-miR-135a-3p
- hsa-miR-338-3p
- hsa-miR-19b-1-5p
- hsa-miR-181c-3p
- hsa-miR-323a-3p
- hsa-miR-578
- hsa-miR-890
- hsa-miR-30a-3p
- hsa-miR-3074-3p
- hsa-miR-4323
- hsa-miR-422a
- hsa-miR-210-3p
- hsa-miR-2113
- hsa-miR-543
- hsa-miR-107
- hsa-miR-3199
- hsa-miR-188-3p
- hsa-miR-380-3p
- hsa-miR-218-1-3p
- hsa-miR-378c
- hsa-miR-378b
- hsa-miR-3193
- hsa-miR-615-3p
- hsa-miR-19a-3p
- hsa-miR-335-3p
- hsa-miR-3121-3p
- hsa-miR-3159
- hsa-miR-641
- hsa-miR-181d-5p
- hsa-miR-141-3p
- hsa-miR-625-3p
- hsa-miR-125b-2-3p
- hsa-miR-630
- hsa-miR-589-3p
- hsa-miR-1244
- hsa-miR-455-3p
- hsa-miR-34a-3p
- hsa-miR-145-3p
- hsa-miR-617
- hsa-miR-548o-3p
- hsa-miR-499a-3p
- hsa-miR-7-2-3p
- hsa-miR-580-3p
- hsa-miR-181b-5p
- hsa-miR-409-3p
- hsa-miR-16-1-3p
- hsa-miR-3180-3p
- hsa-miR-125a-3p
- hsa-miR-495-3p
- hsa-miR-302a-3p
- hsa-miR-103a-2-5p
- hsa-miR-186-3p

microRNA set: RRP1B
